Organism: Homo sapiens
Source: Enrichr library Rare Diseases GeneRIF ARCHS4 Predictions
Set type: genes associated with a disease
Resource: https://www.ncbi.nlm.nih.gov/gene/about-generif

Genes (200):
ABCC1, ABL1, ACIN1, ADAR, AHCTF1, ANAPC1, ANKRD52, ARFGEF2, ARHGAP11A, ARHGAP35, ARHGEF11, ASCC3, ASPM, ASXL1, ATAD2, ATP13A3, ATXN2L, B4GALT5, BAZ1B, BLTP2, BUB1B, CAD, CAPRIN1, CARM1, CCAR2,
CHD4, CKAP5, CLTC, CMTR1, CNOT1, CPSF7, DDB1, DDX11, DDX17, DDX42, DHX37, DHX9, DIDO1, DOT1L, E2F1, EIF3A, EIF3B, EIF4B, EIF4G1, EP300, EP400, ESPL1, FANCI, FBXL19, FOXM1,
FUS, GANAB, GATAD2A, GCN1, GTF3C1, HCFC1, HDLBP, HEATR1, HERC2, HIRA, HNRNPA3, HNRNPL, HNRNPU, HNRNPUL1, HTT, HUWE1, ICE1, IGF2R, ILF3, INCENP, IPO5, IPO7, KDM3B, KDM5C, KHSRP,
KIF11, KIFC1, KNTC1, KPNB1, LARP1, LMNB1, LMNB2, LRPPRC, MACF1, MCM2, MCM3, MCM3AP, MCM4, MDN1, MED13, MKI67, MLEC, MOGS, MOV10, MTOR, MYO1E, NACC1, NCAPD2, NCAPD3, NCAPG2,
NEMP1, NOP9, NOTCH2, NPLOC4, NR2C2, NSD1, NSD2, NUFIP2, NUP153, NUP188, NUP205, NUP98, PANK3, PBX2, PDS5A, PHRF1, PI4K2B, PIP5K1A, PLCG1, POLA1, POLE, POLR1A, POLR2A, POM121, PRC1,
PRKDC, PRPF8, PRRC2A, PRRC2B, PTBP1, RAD23B, RALGAPB, RANBP2, RBM12, RBM15, RCC2, RFWD3, RIF1, RNF169, RPTOR, SEC16A, SENP3, SEPTIN9, SETD1A, SF3B3, SFPQ, SMARCD1, SMC1A, SMC4, SMG1,
SMG5, SNRNP200, SOD2, SP1, SPAG5, SRCAP, SRRM2, SSRP1, STK24, STRN, STRN4, SUPT6H, SYMPK, TAOK2, TASOR2, TCF20, TCF3, TENT4A, TICRR, TIMELESS, TMPO, TNPO1, TOP2A, TOPBP1, TPR,
TPX2, TRAPPC10, TRIM28, TRIO, TRIP12, TRRAP, U2AF2, UBP1, UBR4, UBR5, UBTF, UGGT1, UPF1, URB1, USP12, USP24, USP7, WNK1, XPO1, XPOT, YLPM1, ZBTB12, ZC3H7B, ZDHHC5, ZFYVE26

Gene set: Lynch syndrome
